GO term: maturation of LSU-rRNA
Species: Gallus gallus
Database: Gene Ontology annotations
Description: Any process involved in the maturation of a precursor Large SubUnit (LSU) ribosomal RNA (rRNA) molecule into a mature LSU-rRNA molecule.
Identifier: GO:0000470
Parent terms: is a rRNA processing; part of ribosomal large subunit biogenesis
Child terms with annotated genes: maturation of LSU-rRNA from tricistronic rRNA transcript (SSU-rRNA, 5.8S rRNA, LSU-rRNA) (19)
Aspect: biological process
Evidence codes: IBA biological aspect of ancestor; IEA electronic annotation; ISS sequence or structural similarity

Genes annotated directly (2):
- DDX55 (DEAD-box helicase 55): involved in, IBA; IEA; ISS
- RPF2 (ribosome production factor 2 homolog): involved in, IEA

Genes annotated directly: involved in, IBA (5):
RPF1 NOP2 EIF6 RPL7A LAS1L

Further genes annotated to more specific terms (18):
- BOP1 (block of proliferation 1)
- DDX18 (DEAD-box helicase 18)
- DDX54 (DEAD-box helicase 54)
- FTSJ3 (FtsJ homolog 3)
- LOC107051197 (suppressor of SWI4 1 homolog)
- MAK16 (MAK16 homolog)
- NOL9 (nucleolar protein 9)
- NSA2 (NSA2, ribosome biogenesis homolog)
- PAK1IP1 (PAK1 interacting protein 1)
- PES1 (pescadillo ribosomal biogenesis factor 1)
- RBM34 (RNA binding motif protein 34)
- RPL35 (ribosomal protein L35)
- RPL37 (ribosomal protein L37)
- RPL7 (ribosomal protein L7)
- RRP15 (ribosomal RNA processing 15 homolog)
- URB1 (URB1 ribosome biogenesis homolog)
- WDR12 (WD repeat domain 12)
- ZNHIT6 (zinc finger HIT-type containing 6)
